Gene list: PMC7426400-Data Sheet 1.docx-5-BACH1 BACH1
Species: Homo sapiens
Database: Enrichr library Rummagene transcription factors
Study: PMC7426400
Set type: gene sets mined from supplementary tables of open-access papers
Resource: https://rummagene.com/

Genes (11):
CREBBP, ELK1, FOXA1, HCFC1, JUND, NCOR1, NRF1, SIN3A, SRF, TCF12, ZBTB7A
